Set: mandible
Species: Homo sapiens
Database: Harmonizome dataset GeneRIF Biological Term Annotations
Description: The ventral portion of the first pharyngeal arch, comprising the lower jaw. (Experimental Factor Ontology, EFO_0003660)
Set type: biological term
Association: gene-biological term associations from literature-supported statements describing functions of genes
Measurement: association by literature curation

Genes (12):
ACKR1, COL3A1, CRISPLD2, DLL1, EIF4A3, FGFR1OP2, JAG1, LRP5, NOTCH3, NOTCH4, TNC, TNXB
